Transcription factor: NPAS1 (neuronal PAS domain protein 1)
Species: Homo sapiens
Database: ChEA3 tissue library, fibroblast
Content: genes co-expressed with the factor in samples of this tissue

Co-expressed genes (300):
FGFRL1, CHPF, HCN2, HSPB1, CERCAM, KLF16, LMF2, RCN3, MFGE8, COPZ2, ATP10A, TGFB1, CD151, SCARF2, CDC42EP1, LOX, MAP2K3, PPDPF, EFEMP2, PLPPR2, ATOH8, GPC1, NPDC1, PIEZO1, TAGLN,
UBALD1, GAS2L1, SCAF1, TP53I13, DAPK3, DMPK, FBXW5, SDF4, PRRX2, LRFN4, SLC38A10, KCTD17, C11orf24, INTS1, ABCA2, TMEM250, SLC4A2, ATP13A1, PFKL, FURIN, GIPC1, FLNC, BOK, SORBS3, CPTP,
HAPLN3, SEPTIN5, AP2A1, CTXN1, CYB5R3, CYTH3, TMEM184B, GNB2, TESK1, DIRAS1, SCYL1, TMUB1, CHPF2, ATAD3A, ZYX, PNPLA6, STUB1, CEP170B, MYL9, RFNG, P4HB, MXRA8, NELFB, IGFBP3, POFUT2,
INF2, GPAA1, NUCB1, ERF, EHBP1L1, PIP5K1C, ZNF865, SLC38A12, ZDHHC8, EHD1, GYS1, FSCN1, HDAC5, ANKRD63, PACS1, MCRIP1, ABCD1, HSPG2, HSPB6, RIPOR1, FSTL3, EML3, EVI5L, FAAP100, ISOC2,
CD248, KIF7, WIZ, TMEM259, SLC66A2, ACADVL, SYDE1, COL1A1, TOM1L2, DOK1, RPS6KA4, GALNT2, KRT19, FASTK, B4GALT2, CLPTM1, TCIRG1, R3HDM4, GDPD5, MAP7D1, SURF4, LASP1, LOXL1, MGAT4B, PITPNM3,
KDELR1, PPP1R12C, SLC12A4, GNA11, FAM234A, LAMB2, TELO2, MAN1B1, ZBTB45, RRAS, LOXL2, GDI1, TMED9, SLC1A5, MBOAT7, YKT6, HGS, CLEC11A, TPM2, COMP, PTMS, MMP17, PPP6R1, AP2M1, KRTAP4-9,
ARHGDIA, NCOR2, TSPAN17, IRX2-DT, EHD2, FKBP10, GNAI2, PLXNB3, ATOSB, PYCR1, RUSC2, RIPK4, ENG, NCLN, TSC22D4, PIK3R2, SLC6A17, TMEM240, STARD3, VASN, PLXNB2, HSF1, KLF2, SACK1G, PGAP6,
SLC1A4, ADAMTSL1, GALNT10, DVL1, SH3BP5L, AKT1S1, TSPAN4, RAB11B, DRAP1, ADAM15, ARFGAP1, HSPB7, KAZALD1, CDC37, MYO1C, ATG9A, SGTA, SLC39A13, RAB11FIP5, CNN1, PLOD1, GPR137, MARCHF4, SEC61A1, AGPAT1,
NPTN, MGRN1, MRAS, SLC75A1, PLXNA3, APCDD1L, CDIPT, ANAPC2, KLHL17, DOHH, MARVELD1, MIB2, ELFN1, CDC42EP5, MXRA7, ABHD12, FKBP8, CYBA, MGAT1, GRK2, FZR1, SIRPA, PDLIM7, CHST3, ITGB2,
MZT2B, SF3A2, IRX1, DGKZ, CHTF8, LZTR1, TAFA5, SMPD1, ISLR, ADAMTS2, HM13, ZNF628, MAPK11, MPRIP, SKI, C11orf68, COL5A1, CLIC3, CDC34, PLOD3, MED25, NOMO1, RNF126, COL1A2, ARHGAP23,
USP20, GREM2, MINK1, NOMO2, ZNF653, REXO1, EXTL1, HOXD4, EMILIN1, RAVER1, PRKCSH, CSNK1G2, ERCC2, FOXD1, RXRA, SPARC, TRABD, PHETA1, PSKH1, SERPINH1, BCAR1, SRM, ZER1, FN1, DLGAP4,
OLFM2, MLLT1, P3H3, IMPDH1, TFE3, RASA4, IGFBP4, IDUA, HOMER3, MAP3K6, ITGA5, TRIP6, PPP2R5B, AKT1, MRTFA, SLC44A2, BMP1, RP11-295K3.1, DGKQ, SRC, CAVIN1, CCDC106, UBA1, PINK1, PLEC
